Pathway: glycerolipid metabolic pathway
Species: Rattus norvegicus
Database: Rat Genome Database Pathway Ontology annotations
Description: Those metabolic reactions involved in the synthesis, utilization and/or degradation of glycerolipids, which are composed of mono-, di-, and tri-substituted glycerols. Triacylglycerol, or triglyceride, is the best known example.
Identifier: PW:0001156
Parent terms: is a lipid metabolic pathway
Child terms with annotated genes: triacylglycerol metabolic pathway (3)
Evidence codes: IEA electronic annotation; ISO sequence orthology

Genes annotated directly (3):
- Aldh3a1 (aldehyde dehydrogenase 3 family, member A1): ISO from SMPDB
- Gpd1 (glycerol-3-phosphate dehydrogenase 1): ISO from SMPDB
- Gpd2 (glycerol-3-phosphate dehydrogenase 2): ISO from SMPDB

Genes annotated directly: IEA from KEGG (37):
- Mgll (monoglyceride lipase)
- Agpat2 (1-acylglycerol-3-phosphate O-acyltransferase 2)
- Plpp3 (phospholipid phosphatase 3)
- Gla (galactosidase, alpha)
- Gk2 (glycerol kinase 2)
- Dgat1 (diacylglycerol O-acyltransferase 1)
- Dgkz (diacylglycerol kinase zeta)
- Gpat3 (glycerol-3-phosphate acyltransferase 3)
- Agpat3 (1-acylglycerol-3-phosphate O-acyltransferase 3)
- Mboat1 (membrane bound glycerophospholipid O-acyltransferase 1)
- Lclat1 (lysocardiolipin acyltransferase 1)
- Mboat2 (membrane bound glycerophospholipid O-acyltransferase 2)
- Aldh3a2 (aldehyde dehydrogenase 3 family, member A2)
- Aldh1b1 (aldehyde dehydrogenase 1 family, member B1)
- Agpat4 (1-acylglycerol-3-phosphate O-acyltransferase 4)
- Lipg (lipase G, endothelial type)
- Dgkb (diacylglycerol kinase, beta)
- Pnlip (pancreatic lipase)
- Dgkg (diacylglycerol kinase, gamma)
- Tkfc (triokinase and FMN cyclase)
- Dgki (diacylglycerol kinase, iota)
- Lipf (lipase F, gastric type)
- Aldh9a1 (aldehyde dehydrogenase 9 family, member A1)
- Gpat2 (glycerol-3-phosphate acyltransferase 2, mitochondrial)
- Aldh7a1 (aldehyde dehydrogenase 7 family, member A1)
- Dgkd (diacylglycerol kinase, delta)
- Aldh1a7 (aldehyde dehydrogenase family 1, subfamily A7)
- Gpat4 (glycerol-3-phosphate acyltransferase 4)
- Pnliprp1 (pancreatic lipase-related protein 1)
- Agk (acylglycerol kinase)
- Aldh1a1 (aldehyde dehydrogenase 1 family, member A1)
- Aldh2 (aldehyde dehydrogenase 2 family member)
- Akr1a1 (aldo-keto reductase family 1 member A1)
- Pnliprp2 (pancreatic lipase related protein 2)
- Cel (carboxyl ester lipase)
- Dgat2 (diacylglycerol O-acyltransferase 2)
- Dgkq (diacylglycerol kinase, theta)

Genes annotated directly: IEA from KEGG; ISO from SMPDB (10):
Plpp2, Dgka, Agpat1, Lpl, Glyctk, Gpam, Gk, Akr1b1, Plpp1, Lipc

Further genes annotated to more specific terms (2):
- Lepr (leptin receptor)
- Srebf1 (sterol regulatory element binding transcription factor 1)
